Organism: Homo sapiens
Source: Harmonizome dataset GeneRIF Biological Term Annotations
Set type: biological term
Association: gene-biological term associations from literature-supported statements describing functions of genes
Measurement: association by literature curation

Genes (16):
ADRM1 BARD1 BIRC2 BIRC3 BRCA1 CAND1 HSP90AB1 MARCHF1 MDM2 NEDD4L RNF115 TNFSF11 TRAF2 TRAF6 UBE3A UHRF1

Gene list: autoubiquitination
